# decreased protein phosphorylation during cellular response to osmotic stress

Organism: Schizosaccharomyces pombe
Source: PomBase single-locus phenotype annotations

A cellular process phenotype observed in the vegetative growth phase of the life cycle in which the phosphorylation of one or more specific proteins, or of specific protein sites, occurs to a lower extent than normal during a cellular response to osmotic stress.

Genes whose perturbation gives this phenotype (12):
- amk2 (serine/threonine protein kinase AMPK (beta) regulatory subunit Amk2): amk2delta (deletion, Western blot assay) PMID:28515144
- atf1 (Atf-CREB family transcription factor Atf1): atf1delta (deletion, Western blot assay) PMID:31477575
- cbs2 (protein kinase activator): cbs2delta (deletion, Western blot assay) PMID:28515144
- cfr1 (CHS5-like protein Cfr1): cfr1delta (deletion, Western blot assay) PMID:39540318
- gpd1 (glycerol-3-phosphate dehydrogenase Gpd1): gpd1delta (deletion, Western blot assay) PMID:31477575
- pyp1 (protein tyrosine phosphatase Pyp1): pyp1+ (wild_type, Overexpression, Western blot assay) PMID:9560390
- pyp2 (protein tyrosine phosphatase Pyp2): pyp2+ (wild_type, Overexpression, Western blot assay) PMID:8649397
- rgf1 (RhoGEF family guanine nucleotide exchange factor Rgf1): rgf1delta (deletion, Western blot assay) PMID:19037094
- sty1 (mitogen-activated protein kinase Sty1): sty1delta (deletion, Western blot assay) PMID:28924043; sty1delta (deletion, Western blot assay) PMID:31477575; sty1-T97A (amino_acid_mutation, Not assayed or wild type, Western blot assay) PMID:28924043
- win1 (MAP kinase kinase kinase Win1): win1delta (deletion, Western blot assay) PMID:9693384; win1-1 (unknown, Not assayed or wild type, Western blot assay) PMID:9321395; win1-1 (unknown, Not assayed or wild type, Western blot assay) PMID:9450957
- wis1 (mitogen-activated protein kinase kinase Wis1): wis1-4 (amino_acid_mutation, Overexpression, Western blot assay) PMID:9321395; wis1-AA (amino_acid_mutation, Not assayed or wild type, Western blot assay) PMID:31477575; wis1-AA (amino_acid_mutation, Overexpression, Western blot assay) PMID:9321395
- wis4 (MAP kinase kinase kinase Wis4): wis4delta (deletion, Western blot assay) PMID:9614178

Identifier: FYPO:0002376
Synonyms: decreased phosphorylation during cellular response to osmotic stress; decreased protein phosphorylation during cellular response to osmotic stress during vegetative growth; reduced protein phosphorylation during cellular response to osmotic stress
Parent terms: is a decreased protein phosphorylation during vegetative growth
